Organism: Mus musculus
Source: DIANA-TarBase v9

Targets supported by HITS-CLIP (24):
Ankrd10, Ccz1, Cdk17, Ddhd2, Ereg, Fkbp9, Gm29609, Gtf3c2, H4c16, Iqgap1, Irf4, Itgb4, Maml1, Mrpl20, Nfya, Numa1, Panx1, Pim1, Rfx7, Sdhd, Serpinb2, Tnpo1, Tspyl1, Zfp706

microRNA: mmu-miR-374b-3p
